Organism: Homo sapiens
Source: Enrichr library DisGeNET
Set type: genes associated with a disease
Resource: https://www.disgenet.org

Genes (63):
ADAMTSL2, ADNP, ADSL, ALG9, ANKRD11, AP3B1, AP3D1, ATP6V0A2, ATP6V1A, ATP6V1E1, BCR, CCBE1, CD96, CERT1, COG1, CRKL, DIS3L2, DPM1, FBN1, FLCN, FLI1, FLNA, FOXG1, GNE, HNRNPU,
IFIH1, IGF1R, IRX5, KDM5C, MAF, MAN1B1, MAPK1, MED12, MEIS2, MID1, MMACHC, MTOR, NALCN, NOTCH3, NSUN2, ORC4, PACS1, PAX3, PIK3CA, PTPRF, PYCR2, RAD21, SATB2, SEC23A, SIN3A,
SMARCA2, SMC1A, SPECC1L, SRCAP, SUMF1, TBL1XR1, TRAPPC9, TRPS1, UBE3B, UNC80, USP9X, ZBTB18, ZNF148

Set: Smooth philtrum
